# Resistin

Organism: Homo sapiens
Source: Harmonizome dataset dbGAP Gene-Trait Associations
Set type: trait
Association: gene-trait associations curated from genetic association studies
Measurement: genetic association by data aggregation from genome-wide association and other genetic association studies

Genes (7):
- ARIH1 (ariadne RBR E3 ubiquitin protein ligase 1)
- PIBF1 (progesterone immunomodulatory binding factor 1)
- SPHKAP (SPHK1 interactor, AKAP domain containing)
- NLRP5 (NLR family pyrin domain containing 5)
- KCNH5 (potassium voltage-gated channel subfamily H member 5)
- KANSL2 (KAT8 regulatory NSL complex subunit 2)
- ESR1 (estrogen receptor 1)
